Organism: Homo sapiens
Source: Harmonizome dataset Klijn et al., Nat. Biotechnol., 2015 Cell Line Gene CNV Profiles
Set type: cell line
Association: gene-cell line associations by copy number variation of gene across cell lines
Measurement: copy number variation by microarray

High copy number (1192):
ZNF816, ZNF816-ZNF321P, ZNF321P, ZNF28, ZNF320, ZNF888, ZNF600, ZNF468, PPP1R17, PRR15, FLJ20712, SEPTIN7, PALS2, OSBPL3, LOC100506725, JAZF1-AS1, TWIST1, LOC401317, NPY, HIBADH, HERPUD2, COXFA4, GSDME, JAZF1, BBS9,
SPMIP4, TBX20, LOC646762, DPY19L2P1, NPVF, ZNRF2P2, CYCS, DPY19L2P3, DPY19L1, FERD3L, NT5C3A, MIR548N, RP9, MIR550A3, TAX1BP1, DPY19L1P1, LOC401324, MATCAP2, MIR550A2, MIR550B2, ZNRF2P1, ANLN, LINC00997, FKBP9, PHF14,
AGMO, RP9P, MGAT4C, KBTBD2, LOC541472, IL6, METTL25, WDR72, NXPH1, SLC12A1, TCF12, CTXN2, COL28A1, HDAC9, KITLG, KLHL7, CCDC59, LOC100505938, MYEF2, POLR2M, SLC24A5, NUP42, GPNMB, MALSU1, IGF2BP3,
C1GALT1, ITGB8, DUT, ETV1, SP4, ALDH1A2, DGKB, UNC13C, LOC145783, KLHL7-DT, MACC1, SEMA6D, RSL24D1, TARP, LOC100131257, MACC1-AS1, TMTC2, LOC100506178, MIR1183, PER3P1, GCOM1, TMTC3, RPS2P32, TRA2A, MIR3683,
CEP290, RAB27A, MIR4716, COPS2, LOC100506098, SLC6A15, ZC3H11D, SYT1, GALK2, ALX1, CCNB2, RLIG1, SCIN, MYO1E, NDUFAF4P1, PAWR, TRGC1, CGNL1, FBN1, TMBIM6, SHC4, MEOX2, SNORD93, DNAAF4, MIR2116,
LDHAL6B, ZNF280D, NTS, CDH2, MIR628, DNAAF4-CCPG1, RASSF9, EID1, CEP152, HYCC1, PIERCE2, PRPS1L1, PYGO1, LOC645405, CCPG1, FAM186B, MIR1302-6, FMNL3, PRPF40B, PIGB, DGKA, TOMM7, ADAM10, LRRIQ1, PRTG,
RNF111, CRPPA, TUBA1C, MYF6, DNAJC22, SNX13, ACTR3BP5, PMEL, LINC00926, MIR1252, PRPH, ANKMY2, SPPL2A, MCRS1, FGF7, AVL9, KCNH3, TEX9, MNS1, TAFA2, PPP1R12A, ONECUT1, FAM227B, MIOS, RFX7,
POLR1F, SECISBP2L, CHST9, VWDE, CHRNB4, CDK2, MIR3146, THSD7A, RAB5B, MYO5C, LOC100335030, HSP90AB4P, MYF5, SPATS2, MYO5A, PPFIA2, MIR1266, ATP8B4, SLTM, SEMA7A, MINDY2, FAM221A, TROAP, C1QL4, MGC15885,
GLDN, UBL7, CHRNA3, NAV3, UBL7-DT, ASIC1, BZW2, TSPAN19, DTWD1, CLK2P1, SMARCD1, KRT8, CCDC126, PYM1, IKZF4, RPS26, SUOX, LOC646938, SOSTDC1, ZEB1, BCDIN3D-AS1, BCDIN3D, PA2G4, ANKDD1A, ADAMTS7,
TMEM198B, MMP19, KRT72, DNAJC14, SARNP, ORMDL2, ARL4A, KRT73, GABPB1, MAPK6, TUBA1A, AP4E1, FAIM2, AQP5, TLN2, GPD1, NCKAP5L, ERBB3, TMEM196, GNB5, CRPPA-AS1, HDC, ISLR2, RPA3, MINAR1,
RORA, SCN8A, DCAF13P3, ANP32A, AQP9, ANP32A-IT1, MIR4312, IL23A, TUBA1B, RNF41, NABP2, KRT5, SLC39A5, COX14, PML, AQP6, GABPB1-IT1, AQP2, TRPM7, CLK3, PLEKHO2, ARID3B, ICE2, GOLGA6A, LOC732265,
LOC283731, MKRN9P, ZC3H10, RPL41, ESYT1, MIR617, CTSH, AGR2, CERS5, CHRNA5, MYG1, TSPAN13, DMXL2, PSMA4, HYKK, NEDD4, GABPB1-AS1, AHR, LOC145837, MIR4513, CYP1A2, OR6C3, LOC440292, CSK, STRA6,
LEO1, LIPC, OR6C1, SIGLECL1, RBPMS2, CD33, PIF1, FOXB1, AQP4-AS1, ISLR, PAN2, CNPY2, CS, LARP4, CORO2B, ANKRD52, MYL6, SMARCC2, MYL6B, MIR1272, EWSAT1, ZNF609, AQP4, LIN7A, KRT74,
MIR4712, RACGAP1, USP8, KRT18, BCL2L10, TMEM238, GDF11, ZNF740, IGFBP6, CYP19A1, EDC3, PFDN5, KRT71, RND1, ESPL1, KRT77, FIZ1, ZNF524, AAAS, VPS13C, LRRC72, MIR4713, LOC645752, CYP1A1, LOC100507377,
ANXA2, SLC16A7, STOML1, KRT76, SH2D7, ARL2BPP2, CSRP2, ATOSA, APOF, STAT2, LMAN1L, TMOD2, LOC727803, ARPP19, SPESP1, AVPR1A, OR6C74, IL16, LOC91450, KRT1, SPMIP11, HMG20A, OR6C6, PAQR5, TBC1D2B,
KRT82, ITGB7, COQ10A, OSBPL8, ZDHHC17, SOAT2, CACNB3, MIR4701, ADCY6, IREB2, REC114, DDX23, STARD5, BBS10, LOC100506125, IDH3A, NPTN, LOC283332, KRT4, NOX5, KMT2D, USP50, RHEBL1, KRT78, KRT75,
LOC145694, SCG3, DHH, ACSS3, MIR618, LMBR1L, TMOD3, TMEM190, RBM22P1, KRT3, OR6C75, KIF23, OR6C65, IGLON5, CD276, RPLP1, KRT79, CSAD, ZNF865, ZNF784, FAM186A, ZNF580, CCDC106, ZNF581, LOC100506869,
SRGAP1, CPLX3, U2AF2, C2CD4A, LETMD1, SPRYD3, TFCP2, LYSMD2, LRIG3, SLC11A2, USP15, SLC27A2, OTOGL, PEAK1, WNT1, LIMA1, DDN, MIR1293, SPG21, KRT2, SP7, ARF3, WNT10B, RPL28, E2F7,
HSPBP1, BRSK1, FKBP11, DRC2, TMEM150B, RXYLT1, PPP6R1, KBTBD13, STK31, CSRNP2, TMC3, TIPE3, UBAP1L, HIGD1C, PRKAG1, SLC61A1, SLC4A8, CIB2, KRT6A, ULK3, KRT6B, RARG, C19orf84, NKG7, LIM2,
CLDND2, VSIG10L, KRT6C, KMT5C, COX6B2, GARIN5B, IL11, KCNC2, ZNF579, TNS2, LINC00597, LRP1, OR10A7, MORF4L1, OR6C70, DIS3L, ACSBG1, OR6C2, SIGLEC10, PPP1R12C, TESPA1, LOC100129083, MTFMT, MIR4699, TNNI3,
PDCD7, CLPX, OR6C76, TIMELESS, TIPIN, HERC1, RASL12, SLC51B, SCARNA14, FAM81A, CCDC33, EIF4B, KRT84, MAN2C1, TRIP4, NEUROD4, TNNT1, NEIL1, MIR631, COMMD4, TMT1A, STAT6, NAB2, PCLAF, LOXL1,
USP3-AS1, FBXL22, NTRK3-AS1, SCAMP2, MIR190A, KICS2, PRKCG, BLOC1S1, BLOC1S1-RDH5, CD63, RDH5, CYP11A1, ITGA7, LOC729739, FIGNL2, DIP2B, CA12, MYADM, TMEM106B, LOC283335, TMT1B, OR6C68, RAB11A, SIGLEC8, LOXL1-AS1,
LOC729911, ATXN7L3B, TBC1D21, MESD, OR2AP1, RNU6-19P, HACD3, INTS14, DPP8, SLC24A1, GLCE, DNAAF3, LOC100506530, TMEM86B, FAM219B, RASGRF1, KANSL2, SNORA2A, MIR1291, SNORA2C, MPI, CCNT1, LINGO1, SNORA2B, USP3,
SCAMP5, TLE3, PPCDC, CILP, PRMT2IP, MIR184, MIR1228, EPN1, SIN3A, CEMIP, RPS27L, LACTB, KRT85, OR9K2, PTPRH, SYT5, DNAJA4, RAB8B, TM6SF1, INSYN1, LOC100128979, APH1B, NAP1L1, LOC100652897, POU6F1,
CSNK1G1, GCNT3, SKIC8, GTF2A2, AGR3, SMAD3, PTPN9, ATF1, TLNRD1, MIR4514, RDH16, BNIP2, ARHGAP9, HCN4, CELA1, C12orf56, MAP2K1, GOLGA6D, GOLGA6C, COX5A, MIR629, TPM1, BIN2, RPP25, ATG101,
NR4A1, CAPS2, GXYLT1, GLIPR1L1, NXPH4, SHMT2, PARP16, GALNT6, ETFB, YAF2, ZNF331, HDGFL3, RNU5A-1, BAZ2A, CACNG7, RNU5B-1, OR10P1, OR10AD1, BNC1, ATP5MC2, ZNF702P, LALBA, MARS1, H1-7, ZNF641,
DAZAP2, PRR13, EPS8L1, AMHR2, SNUPN, SMAGP, PHLDA1, CEACAM18, TAMALIN, ACVR1B, TAC3, MYO1A, ZBTB39, ACKR5, HBCBP, TMPRSS12, GLI1, ARNT2, COXFA4L2, GLS2, SPRYD4, SDR9C7, LOC253044, NEO1, XPOT,
SNORD16, RPL4, SNORD18A, SNORD18C, SNORD18B, ZWILCH, MIR4512, UBE2S, PCBP2, ATF7, CRABP1, GLIPR1L2, LYLDT1, HOMER2, MEGF11, OR8S1, CIAO2A, ANKRD34C, RBMS2, PTGES3, LOC284379, MAP3K12, LOC100652999, TARBP2, NPFF,
KRT7, SNAPC5, NLRP12, MON2, SIGLEC12, SNORD59B, SNORD59A, TMED3, IGDCC3, DENND4A, NACA, ANP32D, PRIM1, IQCH, DDIT3, MIR616, MBD6, ZCRB1, DPRX, ZNF628, NAT14, ABCB5, THAP2, WHAMM, ZFC3H1,
OR6C4, NEMP1, MIR4511, SENP1, LILRA2, LOC100505923, MRPL46, MRPS11, LOC283693, MIP, LOC338963, FSD2, SCARNA15, SNHG21, ACVRL1, CCDC184, ATP5F1B, MIR549A, PFKM, ASB8, AP3B2, CALCOCO1, ARIH1, OSCAR, FEM1B,
LCTL, C2CD4B, IMP3, MUCL1, GOLGA2P11, RDH13, SNX1, TRHDE, MRS2P2, TBC1D15, CFAP161, RAMAC, C15orf40, SP1, LOC283692, MIR4515, BTBD1, UBE2Q2, HOXC9, MIR196A2, HOXC10, HOXC8, PPIB, LENG8, LINC00592,
LILRA1, LENG9, LINC02874, HSD17B6, KRT81, PPHLN1, TBK1, TSPAN3, INHBE, AGBL1, DET1, SSC5D, CPEB1, STAC3, FAABTP, BBS4, NTRK3, LINC00593, MEX3B, KIR3DX1, AAGAB, ANKRD33, LINC01465, KRT80, RAB21,
HOXC6, HOXC5, MIR615, HOXC11, SNX22, ADPGK, PPM1H, SNX33, MIR373, MIR372, MIR371B, MIR371A, ADPGK-AS1, SMUG1, ZNF616, BCL2A1, UBE2M, CHMP2A, MIR4311, ZNF417, ZBTB45, IQCH-AS1, NLRP9, CDC42EP5, R3HDM2,
TTYH1, ST20-AS1, ZFAND6, TARM1, MIRLET7I, HOXC4, FBXO22-AS1, FBXO22, TRIM28, CLN6, INHBC, PPP2R1A, ISOC2, GOLGA2P10, LOC727751, RPS17, GOLGA6L9, GOLGA6L4, UBE2Q2P2, GOLGA6L10, HDAC7, IGDCC4, LINC02381, ZNF160, HEXA-AS1, HIGD2B,
MIR630, GOLGA6B, LOC646670, FAM90A27P, LAIR2, SBK2, SHISA7, CALML4, HOTAIR, ZNF665, AGBL1-AS1, MIR1323, DAPK2, MIR512-2, MIR512-1, LOC100130579, VN1R2, VN1R4, MIR498, BIRC8, ITGA11, SLC48A1, LOC100131691, MTHFS, ZNF814,
MZF1, ST20-MTHFS, ST20, ZNF418, ZNF677, CENPBD2P, FLJ12825, HOXC12, HOXC13, NRG4, LOC100240735, LOC100240734, ISG20, MIR519A1, MIR527, MIR522, MIR516B1, MIR518A2, MIR521-1, MIR520H, MIR517C, MIR516A1, MIR1283-2, TWF1, MIR1179,
RAPGEF3, C15orf61, ZNF415, LOC100509764, KRT86, LILRB1, MIR518D, MIR3529, MIR7-2, CBX5, MIR3198-2, HNRNPA1, HEXA, NFE2, RCN2, TMEM266, SBK3, KRR1, GLIPR1, FAH, SIGLEC6, MIR519A2, MIR516A2, ZNF347, PARP6,
CACNG6, ADAMTS7P1, PUS7L, ADAMTSL3, HOXC13-AS, CACNG8, MIR935, ZNF836, PIAS1, TPH2, CSPG4, KRT83, EFL1, CIMAP1C, DNM1P35, MIR520E, MIR519E, MIR515-1, MIR520F, SMAD6, ENDOU, ZNF175, LOC339352, TMEM117, GLYCAM1,
DCD, LACRT, IRAK4, MIR520A, ICA1, MIR1283-1, MIR519C, MIR515-2, KLHL25, TMEM202, ZNF256, ZNF841, LINC00052, AEN, MIR148B, DCTN2, ZNF587, COL2A1, GRAMD2A, SAXO2, PKM, LINC00927, MIR643, ZNF766, ABHD17C,
SH3GL3, MIR422A, NLRP4, RFPL4A, PPP1R1A, DPY19L2, MIR4313, RCCD1, PDE1B, C19orf18, MIR1276, LINC01530, GP6, MAP2K5, PDZRN4, ZNF480, MIR520C, MIR521-2, MIR519D, MIR526A1, MIR524, MIR517A, MIR518C, SKOR1, MIR523,
MIR525, MIR520B, MIR518B, MIR518F, MIR526B, MIR519B, PSTPIP1, MIR516B2, MIR518A1, MIR526A2, MIR517B, MIR518E, MIR520G, MIR520D, PRC1-AS1, PRC1, CAND1, UNC45A, ZIM2, LILRB4, AMIGO2, SCAPER, NCKAP1L, ZNF534, ZNF528,
NLRP11, ZNF610, VSTM1, ZNF880, COPZ1, ZNF432, FKBP1AP1, ZNF587B, ZNF552, PEG3-AS1, NLRP2, NELL2, ZNF586, PEG3, RFPL4AL1, LOC441728, ITGA5, RNU6-1, SMIM17, CT62, KIR2DL3, ZNF135, ZNF71, CELF6, PRICKLE1,
KIF21A, ERVV-2, PLEKHA8P1, ARID2, ZNF787, LRRC49, LINC00938, ETFA, ISL2, TYRO3P, ZNF808, MIMT1, ZSCAN1, KIR2DL2, GNS, LGR5, ZNF606, POLG, MIR3713, LOC100128398, MAN2A2, HDDC3, NLRP13, ZNF845, KIR2DL1,
IGF1R, TMEM106C, RNY5, ZNF649, MIR99B, MIRLET7E, KIR3DL3, MIR125A, RASSF3, SPACA6, LILRP2, GPR84, ZNF614, EFL1P1, SLC27A5, ADAMTS20, GTSF1, THSD4, ZNF578, ZNF525, ZNF613, VDR, NCR1, ZNF813, VPS33B,
MIR9-3, MIR9-3HG, NLRP7, LOC100288798, KIF5A, ZNF776, KIR2DS4, ERVV-1, MIR548Z, MIR548C, ABCD2, UACA, PIP4K2C, FAM169BP, ZNF385A, FES, CNTN1, FCAR, MIR4714, ZSCAN5B, AKAP13, GALP, CRTC3, PCED1B, ZSCAN18,
PCED1B-AS1, SCAF11, TRHDE-AS1, LRRK2, NR2E3, LEMD3, ZNF350, ZNF835, SIGLEC5, DTX3, ZNF701, ZNF577, NLRP5, ZNF615, SENP8, ZNF765, SLC2A13, KIR3DL2, SIGLEC14, THAP10, LRRK1, ZNF444, ZSCAN2, SCAND2P, LOC100507079,
RACGAP1P1, RPAP3, TBC1D30, HAS1, ZNF324, ZNF446, ZNF324B, SPATA8-AS1, NLRP8, CHSY1, ZNF761, TPM3P9, WDR93, WIF1, SLCO3A1, LETR1, LOC100507472, ZNF671, MIR4698, REDIC1, FANCI, SLC38A4, LARP6, SPATA8, WDR73,
ARHGEF25, PLIN1, PEX11A, RLBP1, SEC11A, MSRB3, NMB, ZNF154, LINC00933, MYO9A, SV2B, FPR2, ALG10B, ABHD2, FURIN, ADAMTS17

Low copy number (417):
PHF7, TRIM11, NPHP3, IBA57, SNAP47, JMJD4, LOC100130093, ZNF847P, NPHP3-ACAD11, ACKR4, UBA5, ACAD11, DNAJC13, ZNF678, ZMAT3, FAM177B, BROX, AIDA, TRIM17, CCSAP, SLC30A10, LYPLAL1, LYPLAL1-AS1, SATB2-AS1, FTCDNL1,
C2orf69, NPHP3-AS1, HYCC2, SPHAR, P2RY12, LINC02817, COX17, USH2A, MARK1, POLQ, CFAP91, SNORA36B, MIR664A, MIR215, MIR194-1, IARS2, ANGEL2, MAP3K21, DNAH14, DISP1, BMPR2, MAP10, SATB2, TATDN3, TTC13,
TMEM237, BAP1, FAM117B, ICA1L, IQCB1, EAF2, STXBP5L, MIR5682, RCOR3, EPRS1, IGSF11-AS1, IGSF11, LINC00210, FLVCR1, FLVCR1-DT, CDC42BPA, KCTD3, ABI2, BPNT1, IDH1, GPATCH2, SNORD11, SNORD11B, SNORD70, FN1,
DNAPTP3, ATIC, PDCD10, SERPINI1, WDR49, IDH1-AS1, PIKFYVE, GOLIM4, PTH2R, LRRC77P, LINC00467, CHML, ZBBX, SLC15A2, ABCA12, RAB3GAP2, SERPINI2, ESRRG, KCNK2, UNC80, EGFEM1P, LOC100507661, WDR12, INO80D, GCSHP3,
MIR551B, MIR1263, MIR3122, RPL21P28, CPS1, CPS1-IT1, LANCL1, MYL1, ERO1B, RRP15, SLITRK3, CHRM3-AS2, DTL, WDR64, VWC2L-IT1, VWC2L, RPE, KANSL1L, ACADL, SPATA17, EXO1, MTR, PLCL1, LINC01139, CARF,
RPS6KC1, GSK3B, P2RY13, ORC2, MIR4428, NBEAL1, GJC2, SPAG16, MIR4776-2, MIR4776-1, CYP20A1, TYW5, LOC100506929, LOC100130451, SPATA45, MAP2, LOC648771, MIR4753, BARD1, ERBB4, LINC01249, ARID4B, NOP58, IKZF2, MIR4438,
NDUFS1, NDUFB3, ARHGAP11A, LPGAT1, ULK4P1, GOLGA8N, GOLGA8K, WHAMMP1, LOC100653133, GOLGA8O, CHRNA7, RGS7, ARGFX, RYR2, ZNF136, MIR3123, ARV1, LOC653739, NSL1, MIR760, GABRG3, DNTTIP2, SNORD115-41, SNORD115-15, SNORD115-40,
SNORD115-28, SNORD115-33, SNORD115-17, SNORD115-37, SNORD115-39, SNORD115-34, SNORD115-35, SNORD115-32, SNORD115-18, SNORD115-36, SNORD115-25, SNORD115-38, SNORD115-16, PWAR4, SNORD115-14, SNORD115-30, SNORD115-29, SNORD115-26, SNORD115-19, SNORD115-27, SNORD115-24, SNORD115-31, SNORD115-22, SNORD115-23, SNORD115-20,
SNORD115-21, SNORD115-10, SNORD115-13, SNORD115-11, SNORD115-12, SNORD115-42, GCLM, KCNK1, MIR548F2, KCNMB2, GABRA5, DUSP10, SNORD115-1, SNORD115-2, SI, PWRN1, HEATR1, MIR4715, OBSCN, TSLIG3B, SNORD116-25, SNORD116-26, SNORD116-27, SNORD116-28, SNORD116-29,
SNHG14, SNORD115-9, SNORD115-43, PWAR1, SNORD115-44, SNRPN, LINC00929, GOLGB1, CNOT4, SNORD115-3, SNORD107, SNORD108, PWAR5, SNORD64, PWARSN, PWAR6, SNORD109A, SNORD115-8, SNORD115-7, OPN3, NPAP1, SNORD21, RPL5, SNORA66, SNORD115-6,
SNURF, MIA3, SNORD115-48, SNORD115-47, SNORD115-45, SNORD109B, ANP32AP1, SPRED1, AGBL3, SNORD115-4, SNORD115-5, PARD3B, MIR3942, MIR4510, LOC100507480, AQR, SHTN1, ACTN2, TCERG1L, PRSS38, CATSPERT, GPR137B, CFAP46, DPH6, TASP1,
ESF1, SEL1L2, NDUFAF5, LINC00687, UBE3A, INTS7, PWRN2, BTBD3, GLRX3, C10orf143, CTAGE7P, NR1I2, CHRM3, TMEM140, PIK3CA, ANKEF1, GREM2, UBR1, LRRN1, LOC100130331, FLRT3, VASH2, OCA2, GPCPD1, CNIH3,
LEFTY2, PYCR2, LEFTY1, TMEM63A, LINC01132, CCDC7, LINC02961, TMEM62, EPC1, EPHX1, RNF17, STUM, MACROD2, ITPKB-IT1, ITPKB, ODAD2, CAPN8, AMOTL2, RAB4A, SDE2, ATP10A, WAC, PPP1R3A, LOC100507663, PARP1,
ARL6IP5, MIR569, FSAF1, GNPAT, RPL22L1, KBTBD8, C1orf115, SRP9, AKR1C2, TRIM67, PSEN2, EIF5A2, GARIN4, SLC2A2, BATF3, UBA3, LOC100506354, MIR4788, BFSP2, TMF1, MIR3136, SNORD116-1, LOC149373, CAPN9, MTMR6,
NUP58, EPHB1, AKR1C4, TUBB8, AKR1C3, H3-3A, TLR5, LINC00421, AKR1C8, SLC35F3, GALNT2, LINC00971, NID1, LBR, KY, LINC01354, LINC00703, HHIPL2, COQ8A, LOC100128356, ANAPC13, LINC00184, RD3, ANKRD26P3, CADM2,
MIR4671, LINC00702, IRF2BP2, CADM2-AS2, GNG4, MIR1537, ATF3, FSTL1, LINC00607, LIN9, TAF5L, PGBD5, ACTA1, MPP4, MANCR, MIR198, CAPN2, ACBD3, CDV3, LINC00705, WDR26, FAM89A, URB2, NENF, HLX,
MTARC1, MIXL1, SUSD4, LOC100287497, TMEM108, MIR4742, NEK2, MIR1182, CCDC185, NVL, ABCB10, MIR5002, CEP63, LOC441124, SLC30A1, PACC1, MIR320B2

Gene list: NCI-H226
